Organism: Homo sapiens
Source: Harmonizome dataset GO Biological Process Annotations 2025
Set type: biological process
Association: gene-biological process associations from curated gene annotations
Measurement: association by literature curation

Genes (26):
EPHA7, SEMA4A, LGR6, PDGFA, SEMA4F, RHOA, SEMA3A, NTN1, ROBO1, SEMA3F, ITGAV, SEMA4C, APOA1, SEMA4G, SEMA3B, SEMA4D, SEMA3D, SEMA3C, SEMA3G, UNC5C, SEMA7A, SLIT3, SEMA3E, SLIT2, ITGB3,
SEMA4B

Gene set: negative chemotaxis
The directed movement of a motile cell or organism towards a lower concentration of a chemical. (Gene Ontology, GO_0050919)
Link: http://amigo.geneontology.org/amigo/term/GO:0050919
